KLF17 (KLF transcription factor 17)
Homo sapiens, ChEA3 tissue library, pancreas

Content: genes co-expressed with the factor in samples of this tissue

Co-expressed genes (300):
OTUD6A, EIF3EP2, VENTXP4, AL360294.1, RP11-492D6.3, TRIM60, VWC2, RP11-567M21.3, UNGP1, NLRP8, FADS6, USP29, RP11-294O2.1, C16orf82, TSGA13, AC068044.1, RP11-368M16.3, PNLIPP1, ABRA, RPS2P1, DDX55P1, ANGPT4, RP11-310N16.1, COX6A2, RP11-1016B18.1,
CH17-60O17.11, IGHVII-44-2D, GOLGA2P8, CTD-2651B20.4, CLLU1, RP11-77H9.1, RP11-339B9.1, AC019109.1, CA6, GPR12, FAM9B, RP11-23E10.4, MAGEB10, CTB-167G5.6, OR7E43P, RP11-820K3.2, RBMX2P3, RP11-99A14.1, KRT18P59, UBE2L5, RP11-295P9.2, RP11-673D15.8, MYL10, RBMY2FP, RP13-198D9.4,
CTD-2547L16.3, RP11-567O18.1, NOTO, LINC03042, RP5-1198O20.5, RPL5P32, GJD4, XAGE5, AC074019.2, FLG2, OR4F13P, OLAH, C1orf141, NDST4, RP11-327P2.7, RP11-466F5.6, OR10AE3P, RP1-217P22.2, RPL17P40, RP11-365F18.3, RP11-264F23.1, DNAAF6, SUGT1P3, MS4A13, SLIRP-OT1,
RP11-266L9.1, TRPM1, FMO9P, YPEL5P2, USP9YP3, MTND5P23, OR4C1P, AP000797.2, MED28P8, RP11-366I13.3, RP11-234N17.1, BSND, UBE2Q2P16, RP4-612B18.1, WASHC2EP, TMPRSS12, CTD-2014N11.1, MTCO3P21, CIR1P3, RPS11P6, WDR93, RP11-1042B17.2, CTD-2182N23.1, CRIPTO3, OR7E111P,
RP11-692M12.5, TVP23BP1, RP11-5O23.1, RP11-97O12.3, EIF4A1P3, RPL13P, CD300LD, RP1-290I10.2, RP1-303A1.1, IGBP1P1, RPL11P5, AC013267.1, RP11-809H16.3, RP11-363H12.1, RP11-113K21.1, CBX3P8, RP11-429A20.2, RPS23P6, HSPE1P2, ADRA1A, KNOP1P4, RP1-196A12.1, RP11-266I3.1, RP11-730A19.5, WASHC2FP,
RPEL1, RP11-402L1.12, RFESDP1, RPLP1P13, RP11-762H8.2, OR7E37P, TMEM210, NAALADL1, RP11-700P18.2, POTEM, RPL13AP, KRTAP5-7, RP11-270L13.1, RP1-144C9.2, RP11-609L23.2, AC096649.1, RP4-575N6.2, OR4N2, RP11-132G19.3, CIBAR1P2, RP11-401E9.3, DUTP5, RPL17P49, AC136612.1, NPAP1P3,
CTD-2515H24.1, RP11-390M11.1, RPL12P6, CYP3A43, RP11-401F2.2, RP11-333A23.2, AC007389.2, NDE1P2, RP11-81A22.5, RP11-254G11.1, RP11-112J1.1, RP11-730A19.7, PRAMEF1, ABCA17P, RP11-195C7.2, RPL34P1, OR5BT1P, HTR1DP1, H3-5, GRPEL2P2, RPL21P50, CTD-2028E8.1, PHB1P20, OR7E106P, RP11-793K1.1,
MRPS21P1, FRMD8P1, RP11-108B14.4, GTF3AP6, RP5-1136G2.1, RP11-439A17.5, RP11-234B24.5, USP9YP4, ADIPOQ, AP000889.2, RP11-227H15.7, RPL7P41, RPS15AP40, ATP1B4, HIGD1C, RP11-277B15.1, ASB18, RP4-612C19.1, RP11-306I1.1, NDUFS5P2, SLC36A3, RP11-597K23.1, C1orf146, COX8C, AL354828.1,
OLA1P2, RP11-69M1.4, RP11-119H12.1, RPS15AP17, HSPE1P1, ENPP6, OR52N3P, RP11-613G13.1, BNIP3P41, SPATA21, OSTCP5, RP11-151H2.3, ELOCP31, SAA3P, TMA16P2, AC005176.2, RP11-129O7.2, FTLP10, NR1I3, STMND1, RP11-158I9.1, RPL29P11, OR7E23P, SLC22A24, TERB2,
RP11-113C12.8, RP5-1068B5.1, RP5-1050K3.3, MTATP6P13, RP11-115M14.1, PRR23C, RP11-680L20.1, RPL29P28, TMEM78, LDHAL6A, RP11-382D8.5, SLC19A4P, XXBAC-BCX105G6.12, RPL35AP3, AC111200.2, RP5-890O15.3, MTND2P12, RPS7P3, RPL13P6, FHP1, RP11-507M3.1, RPS2P52, RPL21P132, EI24P1, RP11-364B6.2,
FIMP1, AC129778.2, ARGFX, RP11-434J24.2, RP11-203F10.6, RP11-16E18.1, IDO2, SDR16C6P, CTD-2086L14.1, RPL23AP16, RP11-820K3.3, AC093166.3, CCDC70, ARHGAP42P5, RPS7P2, RP11-175E9.2, C2orf69P1, SNRPCP14, AC133551.1, VDAC1P4, RP11-15B17.2, SCGB1D2, RP11-124D2.7, MEIG1, CDIPTOSP,
GS1-388B5.4, RPL13P2, LRRC74A, ZNF859P, ART3, HMGB1P42, COX5AP2, RP11-290O12.1, NMNAT1P1, PMCHL1, LDLRAD1, RPS24P16, RP11-591L14.1, CTD-2410N18.1, SCT, RP11-67P15.1, RP11-360O19.5, RP11-71C5.2, RP11-486A14.1, RP11-718B12.5, EIF4A1P13, PPIAL4C, RP11-465N4.2, RP11-165H4.2, RP1-140K8.2
